Organism: Drosophila melanogaster
Source: FlyEnrichr library GO Biological Process 2018
Set type: genes annotated to a Gene Ontology biological process

Genes (40):
AdipoR Akh AkhR Ald1 amon Aps ATPCL boss chico CkIalpha Desat1 Eno ey foxo Galt Gapdh2 Glut1 hep Hex-C Hnf4 Ilp2 Ilp5 InR ktub Lnk
Lst Men-b Mondo NLaz Pfk Pgd Pgi Pi3K92E PyK Rab1 sut3 teq Tpi trbl Uba1

Gene list: carbohydrate homeostasis (GO:0033500)
